# acylglycerol O-acyltransferase activity (GO:0016411)

Organism: Caenorhabditis elegans
Source: WormEnrichr library Coexpression Predicted GO Molecular Function 2018
Set type: genes predicted for the term from their co-expression with genes already linked to it

Genes (115):
- acl-3 (Tafazzin family protein)
- hpo-19 (NADH-cytochrome b5 reductase)
- sqv-1 (UDP-glucuronate decarboxylase)
- Y32F6A.5 (Retinoid-inducible serine carboxypeptidase)
- nmat-2 (Nicotinamide/nicotinic acid mononucleotide adenylyltransferase 2)
- gpcp-2 (Putative glycerophosphocholine phosphodiesterase GPCPD1 homolog 2)
- best-20 (Bestrophin homolog)
- ZK1290.5 (putative oxidoreductase ZK1290.5)
- C30F12.2 (ATPase N2B)
- vpr-1 (Major sperm protein)
- ztf-17 (Zinc finger transcription factor family protein 17)
- pyk-1 (Pyruvate kinase)
- glc-1 (Glutamate-gated chloride channel alpha)
- cat-4 (GTP cyclohydrolase 1)
- aak-1 (5'-AMP-activated protein kinase catalytic subunit alpha-1)
- F25B4.7 (ADP/ATP translocase)
- acl-6 (Phospholipid/glycerol acyltransferase domain-containing protein;putative glycerol-3-phosphate acyltransferase, mitochondrial)
- app-1 (Xaa-Pro aminopeptidase app-1)
- hut-1 (UAA transporter)
- npl-4.2 (Nuclear protein localization protein 4 homolog 2)
- fat-6 (Delta(9)-fatty-acid desaturase fat-6)
- ikke-1 (Inhibitor of nuclear factor kappa-B kinase epsilon subunit homolog 1)
- pyp-1 (Inorganic pyrophosphatase 1)
- scrm-1 (Phospholipid scramblase)
- fdps-1 (Farnesyl pyrophosphate synthase)
- nmrk-1 (Molybdopterin synthase catalytic subunit)
- asp-4 (Aspartic protease 4)
- him-3 (HORMA domain-containing protein)
- pbs-4 (Proteasome subunit beta type-2)
- fat-2 (Delta(12) fatty acid desaturase fat-2;Fatty acid desaturase)
- fce-1 (CAAX prenyl protease 1 homolog)
- abhd-3.1 (AB hydrolase-1 domain-containing protein)
- elo-1 (Long chain fatty acid elongase 1)
- mboa-2 (O-acyltransferase;diacylglycerol O-acyltransferase)
- nlp-40 (Peptide P4)
- fat-4 (Delta(5) fatty acid desaturase fat-4)
- Y40H7A.10 (Cathepsin L-like proteinase)
- lgmn-1 (legumain)
- swt-6 (Sugar transporter SWEET)
- obr-4 (Oxysterol-binding protein)
- tbh-1 (Tyramine beta-hydroxylase)
- cyp-34A9 (CYtochrome P450 family)
- best-5 (Bestrophin homolog 5)
- xpa-1 (XPA C-terminal domain-containing protein)
- T04A8.7 (1,4-alpha-glucan branching enzyme)
- bre-3 (Beta-1,4-mannosyltransferase bre-3)
- lipl-5 (Lipase lipl-5)
- ctns-1 (Cystinosin homolog)
- smf-3 (NRAMP-like transporter smf-3)
- cgt-3 (Ceramide glucosyltransferase 3)
- cri-2 (Putative metalloproteinase inhibitor tag-225)
- zyg-11 (Early embryogenesis protein zyg-11)
- pas-3 (Proteasome subunit alpha type-4)
- kgb-2 (Stress-activated protein kinase JNK)
- nish-1 (PX domain-containing protein)
- spp-5 (Saposin B-type domain-containing protein)
- gsy-1 (Glycogen)
- twk-5 (Potassium channel domain-containing protein)
- imp-3 (IntraMembrane Protease (IMPAS) family)
- upp-1 (Uridine and thymidine phosphorylase)
- alh-11 (Aldehyde dehydrogenase domain-containing protein)
- erfa-3 (GTP-eEF1A C-terminal domain-containing protein;Tr-type G domain-containing protein)
- daf-41 (Co-chaperone protein daf-41)
- pfn-1 (Profilin-1)
- acl-2 (1-acylglycerol-3-phosphate O-acyltransferase;Putative 1-acyl-sn-glycerol-3-phosphate acyltransferase acl-2)
- nex-3 (Annexin)
- rab-6.1 (Ras-related protein rab-6.1)
- best-15 (Bestrophin homolog 15)
- plp-1 (Transcriptional activator plp-1)
- sel-11 (E3 ubiquitin-protein ligase hrd-1)
- pitr-1 (Phosphate transporter)
- gmps-1 (putative GMP synthase)
- psd-1 (Phosphatidylserine decarboxylase beta chain)
- asm-2 (Sphingomyelin phosphodiesterase 2)
- vha-7 (V-type proton ATPase 116 kDa subunit a 4)
- cpr-6 (Cathepsin B-like cysteine proteinase 6)
- fat-5 (Delta(9)-fatty-acid desaturase fat-5)
- algn-9 (Alpha-1,2-mannosyltransferase algn-9)
- Y43C5A.3 (FIP (Fungus-Induced Protein) Related)
- inx-8 (Innexin-8)
- swt-1 (Sugar transporter SWEET1)
- F35C8.5 (Cholesterol 25-hydroxylase-like protein)
- ima-1 (Importin subunit alpha-1)
- rpt-1 (26S proteasome regulatory subunit 7)
- hmgr-1 (3-hydroxy-3-methylglutaryl coenzyme A reductase)
- ugt-41 (glucuronosyltransferase)
- zipt-2.1 (Zinc transporter ZIP3)
- cblc-1 (MMACHC-like protein)
- cyp-33C7 (CYtochrome P450 family)
- hint-3 (Adenosine 5'-monophosphoramidase HINT3)
- Y4C6B.2 (Amino acid transporter transmembrane domain-containing protein)
- rab-39 (Ras-related protein rab-39)
- pmt-1 (Phosphoethanolamine N-methyltransferase 1)
- spp-1 (Saposin B-type domain-containing protein)
- twk-1 (Potassium channel domain-containing protein)
- cyp-34A8 (CYtochrome P450 family)
- alh-1 (Aldehyde dehydrogenase domain-containing protein;aldehyde dehydrogenase (NAD(+)))
- zipt-7.1 (Zinc transporter zipt-7.1)
- Y51B9A.9 (Protein kinase domain-containing protein)
- ipla-1 (Intracellular phospholipase A1)
- D2030.2 (ATP-dependent Clp protease ATP-binding subunit clpX-like, mitochondrial)
- ppm-2 (putative protein phosphatase 2C T23F11.1)
- nstp-2 (UDP-xylose and UDP-N-acetylglucosamine transporter)
- ceeh-2 (Epoxide hydrolase 2)
- F25B5.3 (5'-nucleotidase;Putative cytosolic 5'-nucleotidase 3;Transposase)
- ZK632.4 (putative mannose-6-phosphate isomerase)
- sma-10 (Leucine-rich repeats and immunoglobulin-like domains protein sma-10)
- gtf-2H3 (General transcription factor IIH subunit 3)
- sod-4 (Extracellular superoxide dismutase;Superoxide dismutase)
- ftn-1 (Ferritin)
- pas-1 (Proteasome subunit alpha type-6)
- dhhc-6 (Palmitoyltransferase)
- sqv-7 (UDP-sugar transporter sqv-7)
- inx-9 (Innexin)
- ari-2 (putative E3 ubiquitin-protein ligase ariadne-2)
